Organism: Homo sapiens
Source: miEAA, NPInter mature

microRNAs (12):
hsa-miR-16-1-3p, hsa-miR-6835-3p, hsa-miR-15b-5p, hsa-miR-424-5p, hsa-miR-188-3p, hsa-miR-497-3p, hsa-miR-340-5p, hsa-miR-6866-3p, hsa-miR-1298-5p, hsa-miR-195-3p, hsa-miR-503-3p, hsa-miR-506-3p

microRNA set: RP11-280O1.2
